cardiolipin synthase activity
Pseudomonas aeruginosa PAO1, Gene Ontology annotations

Catalysis of the reaction: phosphatidylglycerol + phosphatidylglycerol = diphosphatidylglycerol (cardiolipin) + glycerol.

Identifier: GO:0008808
Synonyms: diphosphatidylglycerol synthase activity
Parent terms: is a phosphatidyltransferase activity
Aspect: molecular function
Evidence codes: IBA biological aspect of ancestor; IEA electronic annotation

Genes annotated directly (4):
- cls (cardiolipin synthetase): enables, IEA; IBA
- PA2155 (cardiolipin synthase 2): enables, IEA; IBA
- PA4339 (phospholipase): enables, IBA
- PA5310 (hypothetical protein): enables, IBA
